SLC8A3 (Homo sapiens): relations recorded in curated interaction databases

SLC8A3 interacts with APOD (BioGRID) [PMID 33961781]; CSGALNACT2 (IntAct/BioGRID) [PMID 26186194, 28514442, 33961781]; DDX39A (BioGRID) [PMID 32393512]; EMC7 (BioGRID) [PMID 26186194]; GJA8 (IntAct/BioGRID) [PMID 32296183]; GPD2 (IntAct/BioGRID) [PMID 26186194, 28514442, 33961781]; PDE3B (BioGRID) [PMID 26186194]; PPP3CB (HPRD) [PMID 15557343]; REEP4 (IntAct/BioGRID) [PMID 26186194, 28514442]; SLC29A1 (BioGRID) [PMID 33961781]; SLC8A2 (IntAct/BioGRID) [PMID 26186194, 28514442, 33961781]; SPPL2B (IntAct/BioGRID) [PMID 26186194, 28514442, 33961781]; TMEM43 (BioGRID) [PMID 26186194]; YWHAB (HPRD) [PMID 16679322]; YWHAE (HPRD) [PMID 16679322]; YWHAQ (HPRD) [PMID 16679322].